Netropsin hydrochloride
Homo sapiens, DSigDB

Evidence: text mining of abstracts

Genes named with it (2):
- ATP1B1 (ATPase Na+/K+ transporting subunit beta 1): PMID 20429277, 24707807, 23879454, 21336027, 21336027, 21980563
- HFM1 (helicase for meiosis 1): PMID 22594278, 20429277, 24707807, 23879454, 21980563
